positive regulation of monocyte chemotaxis
Rattus norvegicus, Gene Ontology annotations

Any process that increases the frequency, rate, or extent of monocyte chemotaxis.

Identifier: GO:0090026
Parent terms: is a positive regulation of leukocyte chemotaxis; is a positive regulation of mononuclear cell migration; is a regulation of monocyte chemotaxis
Regulates: positively regulates monocyte chemotaxis
Aspect: biological process
Evidence codes: IBA biological aspect of ancestor; IDA direct assay; IEA electronic annotation; ISO sequence orthology; ISS sequence or structural similarity

Genes annotated directly (5):
- Ccl2 (C-C motif chemokine ligand 2): involved in, IDA PMID:1387671; IEA; ISO
- Aif1 (allograft inflammatory factor 1): involved in, ISS; ISO
- Ccr2 (C-C motif chemokine receptor 2): involved in, IEA; ISS; ISO
- Cxcl17 (C-X-C motif chemokine ligand 17): involved in, ISS; IBA; IEA; ISO
- Ccr1l1 (chemokine (C-C motif) receptor 1-like 1): involved in, IEA

Genes annotated directly: involved in, IEA; ISO (7):
- Pla2g7 (phospholipase A2 group VII)
- Mospd2 (motile sperm domain containing 2)
- Cxcl10 (C-X-C motif chemokine ligand 10)
- Ano6 (anoctamin 6)
- S100a14 (S100 calcium binding protein A14)
- Creb3 (cAMP responsive element binding protein 3)
- Ccr1 (C-C motif chemokine receptor 1)

Genes annotated directly: involved in, ISO (12):
App, Lgmn, Defb25, Fpr2, Tnfsf18, Serpine1, Cxcl12, Cx3cr1, Ccl5, Ccl1, Defb43, Hmgb1
